# IRF5 (interferon regulatory factor 5)

Organism: Homo sapiens
Source: ChEA3 tissue library, breast
Content: genes co-expressed with the factor in samples of this tissue

Co-expressed genes (300):
SASH3, PTPN6, INPP5D, LCP2, CYTH4, CD300A, ITGB2, SPI1, TFEB, ANO9, DOK3, MYO1F, FCRL3, NCF4, MYO1G, LAPTM5, KCNAB2, RPS2P44, ARHGAP30, LCP1, ITGAX, VPS28, LAT2, PLCB2, CORO1A,
ICAM3, ALOX5, MMP25, CYTIP, LYN, IRF8, P2RY8, NAPSB, SELL, CD48, PARVG, RP11-428L21.2, FCMR, CD53, PTK2B, CTD-3162L10.5, FBXL6, SNX20, RP11-452K12.6, JAK3, PILRA, CCDC88B, TRAF3IP3, REC8, ARHGAP27,
THEMIS2, PIM2, LGALS9, IL10RA, LILRB2, MEI1, FAM78A, NCKAP1L, RP11-8H2.1, FGR, ELMO3, C1orf162, CLECL1, TYROBP, NLRC3, HLA-DQB1, MICAL1, AC108938.5, HLA-F, PTAFR, RASAL3, RNASE6, ADA2, KIF19, BTN3A1,
NCF1C, ARHGEF1, ARHGAP4, RPL7AP6, CTD-2158P22.1, MRPL49P1, AC092651.1, IFI30, FMNL1, MPEG1, SLC8B1, PCP2, CD37, PTPRCAP, RHOH, TMC8, ZFAND2B, LY86, DOCK2, NFAM1, LIPN, CHKB, SYK, KLF7, PRKCB,
ITGAL, KCNQ1, LILRB1, FBXL16, DQX1, AC055733.1, DNAH1, PLD2, GABRB2, FAM229A, AIF1, RASSF2, ABCB8, TRPM2, RGS19, MTCYBP23, C5AR1, WAS, SLC11A1, VASH1, SLA, RP11-494M8.1, PITPNM2, VNN2, CYBB,
RNPEPL1, CYTH1, TCF7, CD22, RP11-558F24.2, SDR39U1, TIPE1, IL16, AAAS, UBE2Q2P1, PTPRC, MS4A1, CTSS, EVI2B, HMBOX1, YPEL3, SCO2, DENND3, ARHGAP45, SEMA4A, FCRLA, CD14, HLA-DMA, CD52, DGKA,
TLR10, INTS11, PTPN7, PLA1A, LILRB3, LIMD2, AP1G2, CPT1B, HLA-DPA1, ZNF540, NCF2, CTD-2270N23.1, DOCK8, SLC7A7, DGKQ, SKAP1, TCIRG1, CHKB-CPT1B, LRRC25, RHOG, PABPC1P5, ELMO1, PLA2G7, EEF1A1P32, RHBDF2,
CCR1, OSCAR, SIRPB1, AC125232.1, GJA8, VILL, CD74, GTF3AP1, SHFL, TEX11, LINC00933, MAP4K1, RSPO1, CYBC1, NRXN1, RP11-346E8.1, BLK, RP1-153P14.3, HLA-DRB1, WASH3P, OR2T6, AGER, GRM6, SHCBP1L, ADAP2,
ABHD17A, PLK3, OR52K3P, ZFYVE27, NDUFS8, RP11-241K18.2, PLA2G4B, EPHA1, PAX5, PIK3AP1, TNFRSF25, AHCYP3, USF2, SH2D3C, RBM22P13, GIMAP5, TNFRSF1B, GJA6P, RP11-456N14.6, UBE2Q2P16, GDAP1L1, CD4, RP4-635A23.4, CTD-2017C7.3, RP11-550A9.1,
CST9LP1, GRAMD4P5, SERTM1, RP11-32B5.5, SYTL1, RCVRN, ASIC5, CIAO3, ANKRD2, PIK3CD, RP11-136I14.3, RP11-215A21.2, SLCO3A1, IL1RN, RP11-319C21.1, HCK, NAB2, OR7A3P, CD27, PTPN18, RNF157, TTC7A, PSD4, EML3, CACNA1I,
AC110299.5, TEPSIN, IFITM5, RP11-166B14.1, CYFIP2, BHLHE22, HDAC10, HK2P1, IL1R2, ABTB1, TBC1D10C, TRABD, LRFN1, RASGRP2, GPR6, ZC3H12D, RPL21P116, SP110, HEXD, LYZ, HVCN1, CXCR4, PPOX, FBXO6, TMC6,
ANKDD1A, GIMD1, OR11H4, PRAM1, CDY1, SYT2, RFTN1P1, MT1JP, ADRA1A, OR52N4, C1orf141, OR1L6, CAV2, NYAP1, ABHD17AP4, OR2T34, ZNF775, CLEC4A, IGHV1-14, CABP4, RABEP2, SNRPCP1, REXO1, PLEK, CCR7
